# Egtazic Acid

Organism: Homo sapiens
Source: Harmonizome dataset CTD Gene-Chemical Interactions
Set type: chemical
Association: gene-chemical associations by manual literature curation
Measurement: association by literature curation

Genes (43):
- AGT (angiotensinogen)
- AKT1 (AKT serine/threonine kinase 1)
- CAMK2A (calcium/calmodulin dependent protein kinase II alpha)
- CASP12 (caspase 12 (gene/pseudogene))
- CASP3 (caspase 3)
- CCL5 (C-C motif chemokine ligand 5)
- CFL1 (cofilin 1)
- COL6A3 (collagen type VI alpha 3 chain)
- CREB1 (cAMP responsive element binding protein 1)
- CREBBP (CREB binding lysine acetyltransferase)
- CSF2 (colony stimulating factor 2)
- CXCL10 (C-X-C motif chemokine ligand 10)
- CYP2E1 (cytochrome P450 family 2 subfamily E member 1)
- EIF4EBP1 (eukaryotic translation initiation factor 4E binding protein 1)
- GABBR1 (gamma-aminobutyric acid type B receptor subunit 1)
- GABBR2 (gamma-aminobutyric acid type B receptor subunit 2)
- GFAP (glial fibrillary acidic protein)
- HMOX1 (heme oxygenase 1)
- IGF1 (insulin like growth factor 1)
- IGF2 (insulin like growth factor 2)
- KEAP1 (kelch like ECH associated protein 1)
- KIF5A (kinesin family member 5A)
- LIF (LIF interleukin 6 family cytokine)
- MAPK1 (mitogen-activated protein kinase 1)
- MAPK14 (mitogen-activated protein kinase 14)
- MAPK3 (mitogen-activated protein kinase 3)
- MAPK8 (mitogen-activated protein kinase 8)
- MAPK9 (mitogen-activated protein kinase 9)
- MMP1 (matrix metallopeptidase 1)
- MTOR (mechanistic target of rapamycin kinase)
- NEFL (neurofilament light chain)
- NEFM (neurofilament medium chain)
- NFE2L2 (NFE2 like bZIP transcription factor 2)
- NOS1 (nitric oxide synthase 1)
- PARP1 (poly(ADP-ribose) polymerase 1)
- PDGFB (platelet derived growth factor subunit B)
- PLA2G1B (phospholipase A2 group IB)
- PRKCA (protein kinase C alpha)
- PTK2B (protein tyrosine kinase 2 beta)
- RPS6 (ribosomal protein S6)
- RPS6KB1 (ribosomal protein S6 kinase B1)
- TRPV1 (transient receptor potential cation channel subfamily V member 1)
- VIM (vimentin)

Link: http://ctdbase.org/detail.go?type=chem&acc=D004533
